Organism: Mus musculus
Source: MSigDB 2026.2.Mm, GO molecular function

Members (43):
Cxcl13 Ccl26 Ccl7 Ccl5 Pf4 Cxcl14 Ppbp C3 Cxcl10 Cxcl3 Ccl8 Cxcl17 Ccl25 Cxcl16 Ccl21a Ccl21b Ccl2 Ccl1 Ccl3 Ccl11 Cxcl9 Cxcl1 Cklf Ccl22 Ccl12
Ccl20 AI182371 Ccl24 Cxcl12 Ccl17 Ccl4 Ccl6 Cx3cl1 Xcl1 Ccl28 Ccl9 Ccl19 Cxcl5 Cxcl15 Cxcl2 Hc Gpr15lg Ccl27a

Gene list: GOMF_CHEMOKINE_ACTIVITY
chemokine activity
Exact source: GO:0008009
